Set: PMC5588408 F1
Species: Homo sapiens
Database: Enrichr library PFOCR Pathways 2023
Study: PMC5588408
Set type: genes read from a pathway figure of a published paper
Resource: https://pfocr.wikipathways.org/

Genes (9):
AIM2, IFNAR1, NAIP, NAIP2, NEK7, NLRC4, NLRP1, NLRP1B, NLRP3
